Disease: Lenz-Majewski hyperostotic dwarfism
Species: Danio rerio
Database: Alliance of Genome Resources disease annotations
Description: A syndrome characterized by intellectual disability, sclerosing bone dysplasia, distinct craniofacial, dental, cutaneous and distal-limb anomalies that has material basis in heterozygous mutation in the PTDSS1 gene on chromosome 8q22.1.
Identifier: DOID:0111507
Synonyms: delayed closure of fontanel, proximal symphalangism, prominent cutaneous veins,mental retardation, and progressive skeletal sclerosis; Lenz-Majewski hyperostosis syndrome; Lenz-Majewski syndrome; LMHD; multiple congenital anomalies, mental retardation, and progressive skeletal sclerosis; PTDSS1-RELATED CONDITION
Parent terms: is a autosomal dominant disease; is a bone development disease; is a intellectual disability; is a syndrome; is a Multiple Abnormalities
Evidence codes: IEA electronic annotation

Associated genes (2):
- ptdss1a (phosphatidylserine synthase 1a): implicated via orthology, IEA based on PTDSS1 (Hsa)
- ptdss1b (phosphatidylserine synthase 1b): implicated via orthology, IEA based on PTDSS1 (Hsa)
